GO term: regulation of defense response to bacterium
Species: Mus musculus
Database: Gene Ontology annotations
Description: Any process that modulates the frequency, rate or extent of defense response to bacterium.
Identifier: GO:1900424
Synonyms: regulation of defence response to bacteria; regulation of defence response to bacterium; regulation of defense response to bacteria
Parent terms: is a regulation of response to biotic stimulus; is a regulation of defense response; is a regulation of response to external stimulus
Regulates: regulates defense response to bacterium
Child terms with annotated genes: negative regulation of defense response to bacterium (4); positive regulation of defense response to bacterium (15)
Aspect: biological process
Evidence codes: IMP mutant phenotype; ISO sequence orthology; ISS sequence or structural similarity

Genes annotated directly (2):
- Syt11 (synaptotagmin XI): involved in, IMP (occurs in macrophage) PMID:23303671
- Foxp1 (forkhead box P1): involved in, ISS; ISO

Further genes annotated to more specific terms (18):
- Unc13b (unc-13 homolog B)
- Nlrp10 (NLR family, pyrin domain containing 10)
- Nod2 (nucleotide-binding oligomerization domain containing 2)
- F2rl1 (F2R like trypsin receptor 1)
- Lgals9 (lectin, galactose binding, soluble 9)
- Grn (granulin)
- Duox1 (dual oxidase 1)
- Havcr2 (hepatitis A virus cellular receptor 2)
- Emilin1 (elastin microfibril interfacer 1)
- Klk7 (kallikrein related-peptidase 7 (chymotryptic, stratum corneum))
- Pgc (progastricsin (pepsinogen C))
- Cyba (cytochrome b-245, alpha polypeptide)
- Mmrn2 (multimerin 2)
- Emilin2 (elastin microfibril interfacer 2)
- Pten (phosphatase and tensin homolog)
- Mapkbp1 (mitogen-activated protein kinase binding protein 1)
- Rab34 (RAB34, member RAS oncogene family)
- Arg2 (arginase type II)
